# intracellular glutamate homeostasis

Organism: Bos taurus
Source: Gene Ontology annotations
Aspect: biological process
Evidence codes: IEA electronic annotation

A homeostatic process involved in the maintenance of a steady state level of glutamate within a cell.

Genes annotated directly (1):
- NAGS (N-acetylglutamate synthase): involved in, IEA

Identifier: GO:0090461
Synonyms: cellular glutamate homeostasis; glutamate homeostasis
Parent terms: is a intracellular amino acid homeostasis
